# visible (part 3 of 4)

Organism: Drosophila melanogaster
Source: FlyBase phenotype annotations (phenotypic class, or the anatomical structure affected)
Aspect: phenotypic class

A post-embryonic, macroscopic, anatomical phenotype.

Genes whose perturbation gives this phenotype, continued:
- lfl: lfl<1> (recessive); lfl<2> (recessive) PMID:4204880; lfl<2> (recessive); 1 more
- nej: nej<TC41> (recessive, somatic clone) PMID:15514061; nej<8B27> (somatic clone) PMID:22095083
- Sxl: Sxl<f25,M1>; Sxl<M12> (male) PMID:11222155; Sxl<N.Hsp83.lacZ> (male) PMID:10357929; 2 more
- Su(mg)2-2 (Suppressor of modifier of gypsy 2-2): Su(mg)2-2<2-2> (recessive) PMID:9439572
- ung: ung<1> (recessive)
- ge: ge<1> (recessive)
- sina (seven in absentia): sina<2> (adult stage) PMID:2146028; sina<3> (adult stage) PMID:2146028; sina<GMR.PN> PMID:9475739; 3 more
- dfw: dfw<1>
- ups: ups<1> (recessive)
- smt: smt<1> (recessive)
- RpS3A: RpS3A<a.hs> PMID:9393444; RpS3A<57g> (dominant) PMID:805750
- Syx1A: Syx1A<L371> (recessive, somatic clone) PMID:10430588
- crc: crc<1> (recessive) PMID:10924469; crc<1> (P-stage) PMID:32938929; crc<MI02300-GFSTF.1> PMID:34919148
- dally: dally<ΔP-75> PMID:8582281; dally<ΔP-305> PMID:8582281; dally<ΔP-179> PMID:8582281; 21 more
- soft-brown: soft-brown<1> PMID:2113503; soft-brown<1> (recessive) PMID:2113503
- 22M2: 22M2<22M2> (somatic clone) PMID:17717194
- hay: hay<nc2> (recessive) PMID:12221129
- H: H<20> (dominant) PMID:1516831; H<unspecified> (dominant) PMID:1627479; H<unspecified> (dominant) PMID:8979376; 82 more
- bru3: bru3<EY08487> PMID:20473027
- Ehbp1: Ehbp1<N8> (somatic clone) PMID:22213802; Ehbp1<T14> (somatic clone) PMID:22213802; Ehbp1<A28> (somatic clone) PMID:22213802; 1 more
- park: park<1> (adult stage) PMID:37626046; park<1> (adult stage) PMID:34244144; park<1> (adult stage) PMID:37440574; 18 more
- Scm: Scm<D1> (adult stage, dominant, male) PMID:35666088; Scm<32A23> (somatic clone) PMID:17717194; Scm<D1> (homeotic) PMID:15031712; 2 more
- 33W1: 33W1<33W1> (somatic clone) PMID:17717194
- rab: rab<1>
- spag: spag<k12101> (recessive) PMID:9491068
- Ctr1A: Ctr1A<25> (first instar larval stage, maternal effect, recessive) PMID:17573340; Ctr1A<25> (recessive, second instar larval stage) PMID:17573340; Ctr1A<25> (maternal effect, recessive, second instar larval stage) PMID:17573340; 2 more
- Sara: Sara<1>
- lqfR: lqfR<Δ117> (somatic clone) PMID:23029494; lqfR<Δ117> (somatic clone) PMID:19376106; lqfR<D66> PMID:22043285
- tc: tc<1> (recessive)
- Lam: Lam<A25> (adult stage) PMID:14617811
- Pka-C1: Pka-C1<E95> PMID:7671809; Pka-C1<E95> (recessive, somatic clone) PMID:10557210; Pka-C1<E95> (recessive, somatic clone) PMID:10049571; 7 more
- Diap1: Diap1<th-1> (recessive) PMID:8548811; Diap1<miRNA.GMR> PMID:19217892; Diap1<RNAi.GMR.cCa> PMID:17612403; 2 more
- form3 (formin 3): form3<C265> (adult stage) PMID:40084430
- op: op<1>
- ttk: ttk<88.GMR.Tag:MYC> (dominant) PMID:9267026; ttk<88.GMR.Tag:MYC> PMID:11171404; ttk<rM730> (somatic clone) PMID:20003234; 6 more
- Metatarsi-irregular: Metatarsi-irregular<1> (dominant)
- rdt: rdt<1>
- su(w[a]): su(w<a>)<10> (heat sensitive) PMID:3443103
- how: how<x3> (recessive) PMID:9118803; how<r17> (recessive) PMID:9118803; how<s2612> (recessive) PMID:9118803; 6 more
- Mlf: Mlf<Δ5-3> PMID:17121541; Mlf<ΔC1> PMID:17121541
- ato (atonal): ato<SA-KI> (adult stage) PMID:26824657; ato<1> PMID:9716538; ato<1> (recessive) PMID:11861566; 4 more
- BEAF-32: BEAF-32<AB-KO> (recessive) PMID:17435231
- Brd: Brd<4> PMID:8660866; Brd<PI1> PMID:8660866; Brd<mut123+GYmut> PMID:9428421; 11 more
- lad: lad<CA> PMID:2113503
- Blimp-1: Blimp-1<KG09531> (adult stage, somatic clone - tissue specific) PMID:35297965; Blimp-1<17> (adult stage, somatic clone - Minute background) PMID:35297965; Blimp-1<12> (adult stage, somatic clone) PMID:35297965
- CG31743: C4st<340> (adult stage) PMID:41062067
- fz2 (frizzled 2): fz2<αTub84B.PS> (somatic clone) PMID:24917503
- v(2)k06408: v(2)k06408<k06408> (recessive) PMID:10471706
- l(3)84Bb: l(3)84Bb<2> (recessive) PMID:17249041
- jv (javelin): jv<1> PMID:9295137
- M(2)58F: M(2)58F<1> (dominant); M(2)58F<1> (dominant) PMID:805750; M(2)58F<1> (dominant) PMID:17246581
- MTF-1: MTF-1<Δ761-791.tub> PMID:22138226; MTF-1<Δ580-791.tub> PMID:22138226; MTF-1<Δ637-791.tub> PMID:22138226
- CG2076: Tmbim5<KO> (adult stage) PMID:40973741
- ft: ft<4> (recessive, somatic clone) PMID:15110045; ft<G> (dominant) PMID:9335602; ft<G> (adult stage, dominant) PMID:3417051; 10 more
- ttv: ttv<00681b> (recessive, somatic clone) PMID:11748147
- mo: mo<1> (recessive)
- sloth2: sloth2<KO> (adult stage) PMID:36346220
- botv: botv<VIII.28> (adult stage, somatic clone) PMID:27636555; botv<2R24> (adult stage, somatic clone) PMID:27636555; botv<2R37> (adult stage, somatic clone) PMID:27636555; 3 more
- flc: flc<A4> (recessive) PMID:10581285; flc<W6> (recessive) PMID:10581285; flc<D3> (recessive) PMID:10581285; 8 more
- Ppat-Dpck: Ppat-Dpck<43> PMID:18407920
- Socs36E: Socs36E<189a> PMID:25245869; Socs36E<EY11> (adult stage) PMID:22802531; Socs36E<EY11> PMID:19083999
- Sb (Stubble): Sb<1> PMID:9295137; Sb<Spi> PMID:16322506; Sb<sbd-2> PMID:9295137; 17 more
- Uhg4: Uhg4<208-ΔG> (adult stage) PMID:36451091
- Cchl: Cchl<JR214> (recessive, somatic clone) PMID:16849596; Cchl<JV193> (recessive, somatic clone) PMID:16849596; Cchl<JV32> (recessive, somatic clone) PMID:16849596; 1 more
- Vang: Vang<Tbs42> (dominant, heat sensitive) PMID:9725839; Vang<stbm-6>; Vang<stbm-6> (recessive) PMID:9463361; 11 more
- Pgant3: Pgant3<c01318> (recessive) PMID:18835818; Pgant3<c01318> (recessive) PMID:20371600
- TfAP-2: TfAP-2<stummelbein> PMID:11262225; TfAP-2<5> (dominant) PMID:11262226; TfAP-2<13> (dominant) PMID:11262226; 2 more
- drd: drd<2> PMID:8494644
- Eip93F: Eip93F<4> (somatic clone) PMID:22308414; Eip93F<Δ13> (P-stage, recessive) PMID:34648816
- twl: twl<1>
- rbl: rbl<1> (recessive)
- ninaA: ninaA<R120K> (recessive) PMID:1644830; ninaA<25> (recessive) PMID:1644830; ninaA<G135D> (recessive) PMID:1644830; 45 more
- Dredd: Dredd<EP1412> (dominant) PMID:18000549
- Trl: Trl<s2325> (dominant) PMID:16648592; Trl<62> (homeotic) PMID:9491892
- sav: sav<3> (somatic clone) PMID:17947427; sav<shrp-3> (somatic clone) PMID:12421711; sav<shrp-1> (somatic clone) PMID:20159598; 5 more
- MAGE: MAGE<RZ> (somatic clone, conditional) PMID:23555814
- splw: splw<1> (recessive)
- RpS2 (Ribosomal protein S2): RpS2<P> (recessive) PMID:7982558
- Gart (GART trifunctional enzyme): Gart<3> (recessive) PMID:2108904; Gart<5> (recessive) PMID:2108904; Gart<6> (recessive) PMID:2108904; 3 more
- dap: dap<GMR.PdN> PMID:8980230; dap<GMR.PdN> PMID:10471712; dap<GMR.PdN> PMID:9691043
- Patronin: Patronin<EY05252> (adult stage, somatic clone) PMID:32737445
- frc: frc<R9> (somatic clone) PMID:11533661; frc<unspecified> (somatic clone) PMID:11533660; frc<NP0297> PMID:11533661; 1 more
- Dcr-1: Dcr-1<Q1712X> (somatic clone) PMID:22540035; Dcr-1<K43X> (somatic clone) PMID:22540035; Dcr-1<Q1147X> (somatic clone) PMID:19047376; 5 more
- azot: azot<KO> PMID:25601460; azot<KO.GAL4> PMID:25601460
- Dipr: Dipr<1> (dominant, homeotic) PMID:6801435
- Zdhhc8: Zdhhc8<KO1> (larval stage) PMID:30735487
- fil: fil<1>
- slmb: slmb<1> (recessive, somatic clone) PMID:10557210; slmb<unspecified> (dominant)
- fy: fy<2> (recessive) PMID:9374400; fy<5> (recessive) PMID:9374400; fy<2>; 3 more
- Asx: Asx<26A3> (somatic clone) PMID:17717194; Asx<16> (homeotic) PMID:1349871; Asx<9> (homeotic) PMID:1349871; 22 more
- apt: apt<tdf-PΔ4> (somatic clone) PMID:28963499
- mats: mats<e03077> (somatic clone) PMID:15975907
- SamDC: SamDC<c> (recessive) PMID:9435790
- rv: rv<1>
- ww (wider wing): ww<1> (recessive)
- Smr: Smr<BG01648> PMID:23213409; Smr<G0060> (somatic clone) PMID:23213409
- Prat: Prat<49A74> (recessive) PMID:8150282
- ttm50: ttm50<Gp99> PMID:17435247
- rg (rugose): rg<γ8> PMID:12072466; rg<p6> PMID:12072466; rg<x3>; 20 more
- E2f1: E2f1<RNAi.C.UAS> PMID:19902126; E2f1<su89>; E2f1<i2> (recessive) PMID:10197983; 1 more
- InR: InR<E19> PMID:8603594; InR<93Dj-1> PMID:8603594; InR<93Dj-4> PMID:8603594; 2 more
- ics: ics<BG02577> (adult stage, recessive) PMID:15596544; ics<G4> PMID:26170296
- hid: hid<GMR.PG> PMID:10559939; hid<GMR.PG> PMID:10984473; hid<GMR.PU> PMID:17612403; 66 more
- Branchlet: Branchlet<1> (dominant)
- betaTub60D: βTub60D<Pin-1> (adult stage, dominant) PMID:35111755; βTub60D<Pin-B> (dominant); βTub60D<4> (recessive) PMID:2127581
- ifm(2)RU664: ifm(2)RU664<RU664>
- shl: shl<1>
- thb: thb<1> (recessive)
- Mcr: Mcr<1> (semidominant) PMID:14668390
- chb: chb<S068607> (recessive) PMID:10747094
- dsh: dsh<1> (adult stage, recessive) PMID:31091453; dsh<3> (recessive, somatic clone); dsh<75> (recessive, somatic clone) PMID:12217317; 14 more
- ro: ro<R52L> (heat sensitive) PMID:7833288; ro<R52C> (heat sensitive) PMID:7833288; ro<K81-4> (recessive) PMID:7635287; 19 more
- fez (freeze): fez<1> (recessive)
- l(2)k07822: l(2)k07822<k07822> (recessive) PMID:9491068
- trc: trc<S066917a> (recessive, somatic clone) PMID:11102376; trc<S066917a> PMID:12070612; trc<S066917a> (somatic clone) PMID:11526084; 2 more
- bonsai: bonsai<k08322> (recessive) PMID:10225996
- lin: lin<G2> (somatic clone) PMID:19324031; lin<A25> (adult stage, somatic clone - tissue specific) PMID:39137945; lin<A24> (adult stage, somatic clone - tissue specific) PMID:39137945; 1 more
- cos (costa): cos<P50> (cell non-autonomous, somatic clone) PMID:22677792; cos<L51> (somatic clone) PMID:22677792; cos<7> (recessive) PMID:3596008; 3 more
- JIL-1: JIL-1<EP3657> (homeotic) PMID:14668387
- pby (pebbly): pby<1>
- Stat92E: Stat92E<397> (somatic clone) PMID:17079268; Stat92E<397> (somatic clone) PMID:20501334; Stat92E<85C9> (somatic clone) PMID:20501334; 9 more
- BaraB: BaraB<LC1> (adult stage, recessive) PMID:35714143
- fj: fj<p1> PMID:15986451; fj<p2> (recessive) PMID:8606003; fj<p4> (recessive) PMID:8606003; 17 more
- Caf1-105: Caf1-105<36> (somatic clone - Minute background) PMID:23942516
- Outspan: Outspan<1>
- pk (prickle): pk<pk-sple-12> (recessive) PMID:10485852; pk<pk-sple-14> (recessive) PMID:10485852; pk<pk-sple-13> PMID:10485852; 52 more
- Cpn: Cpn<85> (semidominant) PMID:7828824; Cpn<97> (semidominant) PMID:7828824; Cpn<36> (semidominant) PMID:7828824; 1 more
- thvd: thvd<1> (recessive)
- numb: numb<hs.PU> (heat sensitive) PMID:21765394; numb<SW> PMID:9409662; numb<2> (recessive, somatic clone) PMID:11149916
- lncRNA:SMRG (Scutellar Macrochaetes Regulatory Gene): lncRNA:SMRG<M> (adult stage, dominant) PMID:30526271
- up: up<x> (recessive) PMID:3135237; up<2> PMID:410901; up<101> PMID:12750333; 9 more
- Prl: Prl<1>
- dac: dac<ΔPRE2.ΔPRE1> (male) PMID:30008320; dac<ΔPRE2> (male) PMID:30008320; dac<PRE2.GAGAmut> (male) PMID:30008320; 6 more
- ush: ush<hs.PC> (heat sensitive) PMID:9367989; ush<UAS.cFa> (adult stage) PMID:22174085; ush<rev24> (recessive) PMID:9367989; 3 more
- podK: podK<1>
- Traf6: Traf6<ex1> (recessive) PMID:25280943
- Pburs: Pburs<unspecified> PMID:10471707
- Set2: Set2<1> (recessive, somatic clone) PMID:17936709
- E(z): E(z)<A691G.αTub84B.EGFP> (adult stage) PMID:37314226; E(z)<61> (recessive, heat sensitive) PMID:8413234; E(z)<28> (recessive, heat sensitive) PMID:2341036; 18 more
- Rab14: Rab14<CRISPR> (adult stage) PMID:33666175
- pl: pl<1>
- scrt: scrt<jo17> (recessive) PMID:7557390; scrt<jo11> (recessive) PMID:7557390; scrt<jo16> (recessive) PMID:7557390; 1 more
- st (scarlet): st<12> (heat sensitive) PMID:2503416; st<18> (recessive) PMID:2118870; st<12> (recessive, heat sensitive) PMID:110313; 11 more
- tou: tou<2> PMID:11732091; tou<1> (recessive) PMID:11732091
- ar: ar<57d> (recessive) PMID:14170379; ar<69g> (recessive); ar<68i> (recessive); 5 more
- bnl: bnl<00857> (adult stage, somatic clone) PMID:22384378; bnl<JR69> (adult stage, somatic clone) PMID:22384378
- inb: inb<1>
- tkv: tkv<Q253D.GMR> (dominant) PMID:8681796; tkv<7> (adult stage, dominant) PMID:22949619; tkv<7> (recessive) PMID:10022918; 14 more
- SMC3: SMC3<1> (somatic clone) PMID:22563761
- mir-8: mir-8<Δ1> (adult stage, female limited) PMID:22174085; mir-8<jk22> (adult stage, female limited) PMID:22174085; mir-8<Δ2> (adult stage) PMID:19915559; 2 more
- aw: aw<1> (recessive)
- qsm: qsm<F17fs> (adult stage) PMID:33545042
- Go: Go<1> (dominant, cold sensitive)
- 3R-C: 3R-C<3R-11> (somatic clone); 3R-C<3R-11> (somatic clone) PMID:9136017
- 32C40: 32C40<32C40> (somatic clone) PMID:17717194
- Rala: Rala<EE1> PMID:21350007; Rala<EE1> PMID:17179082; Rala<94c> (recessive) PMID:17000765; 2 more
- Irk2: Irk2<G8696> (adult stage) PMID:22949619
- se (sepia): se<41d17> (recessive)
- droopy: droopy<1>
- hbs: hbs<1> (recessive) PMID:19504462; hbs<66> (recessive) PMID:19504462
- dch (dark chestnut): dch<VS> PMID:2113503
- eIF2α: eIF2α<1>
- drk: drk<e0A> (dominant) PMID:8930392; drk<KG03077> (dominant) PMID:16648592; drk<k13809> (recessive) PMID:9491068; 1 more
- larp: larp<unspecified> PMID:17951964; larp<mtr-null> PMID:19631203
- RpS13: RpS13<1> PMID:8725235; RpS13<unspecified> (dominant) PMID:10497130
- drosha: drosha<Q884X> (somatic clone) PMID:22540035; drosha<W1123X> (somatic clone) PMID:22540035; drosha<W1123X> (adult stage, somatic clone - tissue specific) PMID:35405010; 1 more
- CTCF: CTCF<E5.5> (homeotic) PMID:17805343; CTCF<P35.2> (homeotic) PMID:17805343; CTCF<R15.4> (homeotic) PMID:17805343; 7 more
- mys: mys<b23> (somatic clone) PMID:15194810; mys<CC6> (somatic clone) PMID:11950944; mys<G12> (somatic clone) PMID:11950944; 22 more
- RpL14: RpL14<unspecified> (dominant) PMID:10497130
- Sos: Sos<unspecified> (somatic clone) PMID:12702686; Sos<ex63> (recessive) PMID:1846090; Sos<189> (recessive); 7 more
- tgo: tgo<6> (recessive, somatic clone) PMID:10433921; tgo<1> (recessive, somatic clone) PMID:10433921; tgo<5> (recessive, somatic clone) PMID:10433921
- ed: ed<4.12> PMID:12835388; ed<slH8> (recessive) PMID:11171342; ed<1X5> (adult stage, somatic clone) PMID:22280890; 2 more
- DCTN1-p150: DCTN1-p150<Gl-1> (dominant) PMID:18653542; DCTN1-p150<Gl-1> (dominant) PMID:7593168; DCTN1-p150<Gl-1> (dominant) PMID:6816671; 6 more
- Vps4: Vps4<3B1> (somatic clone) PMID:22095083
- tonomacrochaetae: tonomacrochaetae<1> (recessive)
- jew: jew<CA> PMID:2113503
- stt (spotty): stt<1>; stt<2>
- sm: sm<05338> PMID:15676023
- klar: klar<marb-BX8> (recessive) PMID:7956836; klar<marb-CD4> (recessive) PMID:7956836; klar<marb-BX13> (recessive) PMID:7956836; 26 more
- ssh: ssh<01207> (somatic clone) PMID:11832213; ssh<1-11> (somatic clone) PMID:17565945; ssh<26-1> (somatic clone) PMID:11832213
- fry: fry<1> (adult stage, somatic clone - tissue specific) PMID:38479391; fry<F2746S.PE> (adult stage, somatic clone - tissue specific) PMID:38479391; fry<F2746S.RMCE> (adult stage, somatic clone - tissue specific) PMID:38479391; 3 more
- tny: tny<1>
- Nu: Nu<1> (dominant)
- Arpc1: Arpc1<Q25st> PMID:20937809
- dwf: dwf<1>
- stmA: stmA<rev499> (recessive) PMID:9883579; stmA<rev522> (recessive) PMID:9883579
- DCAF12: DCAF12<Δ51> (P-stage) PMID:30670470
- nmo: nmo<P1> (recessive) PMID:11231065; nmo<P1> (recessive) PMID:8033204; nmo<adk2> (recessive) PMID:11231065; 3 more
- siren3: siren3<33Z10> (somatic clone) PMID:17717194; siren3<33D22> (somatic clone) PMID:17717194; siren3<32E5> (somatic clone) PMID:17717194; 1 more
- eor (extra organs): eor<1>; eor<6>; eor<1> PMID:4204880; 1 more
- koi: koi<58> (recessive) PMID:18820457; koi<84> (recessive) PMID:18820457; koi<86> (recessive) PMID:18820457; 2 more
- 33Q1: 33Q1<33Q1> (somatic clone) PMID:17717194
- dve: dve<01738> (recessive, somatic clone) PMID:12217317; dve<01738> PMID:12874133; dve<01738> (adult stage) PMID:38588419
- yki: yki<AcidA> (adult stage) PMID:30032991
- in: in<IH56> (adult stage) PMID:28258110; in<PD> (adult stage) PMID:28258110; in<CAH3a> (cold sensitive) PMID:8088527; 17 more
- t (tan): t<1> (recessive)
- lwr: lwr<unspecified> (recessive)
- MED19: MED19<2> (adult stage, somatic clone - tissue specific) PMID:32737196
- rumi: rumi<unspecified> (somatic clone, temperature conditional) PMID:18243100; rumi<44> PMID:18243100; rumi<Δ26> (recessive) PMID:21771811; 2 more
- Fs(3)Ber: Fs(3)Ber<2> (dominant) PMID:2499514
- qm: qm<57> (recessive) PMID:9611212; qm<1> (recessive) PMID:9611212; qm<15.1> (recessive) PMID:9611212; 1 more
- Galphao: Gαo<007> (somatic clone) PMID:15652486
- fd (furled): fd<1>
- cass: cass<2L-5> (somatic clone); cass<2L-5> (somatic clone) PMID:9136017; cass<E44> (somatic clone) PMID:9755209; 3 more
- gig: gig<193> (recessive) PMID:10052455; gig<02253> (recessive) PMID:10052455; gig<55> (recessive) PMID:10052455; 10 more
- Ugt36A1: Ugt36A1<k08012> (recessive) PMID:10471706
- exd: exd<EM5> (somatic clone) PMID:8582279; exd<2> (somatic clone) PMID:15634705; exd<1> (recessive, somatic clone) PMID:17277370; 1 more
- wds: wds<1> PMID:4624778; wds<5> PMID:4624778
- tri: tri<unspecified> (recessive) PMID:814038; tri<1> (dominant, partially)
- BicD: BicD<r> (adult stage, dominant) PMID:38264934
- lft: lft<TG2> (recessive) PMID:21379328; lft<TG2> PMID:19710173
- pil3: pil3<1> (semidominant)
- oph: oph<1>
- mRpL45: mRpL45<JV28> (recessive, somatic clone) PMID:16849596
- Hsp83: Hsp83<e6A> (adult stage, dominant) PMID:40063800
- Chpf: Chpf<424> (adult stage) PMID:41062067
- 33N15: 33N15<33N15> (somatic clone) PMID:17717194
- thv: thv<1> (recessive)
- cwi (crumpled wings): cwi<St484> (heat sensitive)
- nrs: nrs<1>
- 2.15.50: 2.15.50<2.15.50> PMID:16118190
- Antp::ro: Antp::ro<0> PMID:7833288
- Top3alpha: Top3α<A2I3> (adult stage, conditional) PMID:21926302; Top3α<B9-2> (adult stage, conditional) PMID:21926302; Top3α<B9-2> (adult stage) PMID:21926302; 1 more
- Sh: Sh<4>
- Abd-B: Abd-B<M7> (homeotic) PMID:16453854; Abd-B<M1> (homeotic, recessive, somatic clone) PMID:16453854; Abd-B<iab9-tuh-3> (homeotic, recessive) PMID:16453854; 126 more
- alm: alm<CA> PMID:2113503
- Pink1: Pink1<B9> (progressive) PMID:24352421; Pink1<B9> (progressive) PMID:22396657; Pink1<B9> (adult stage) PMID:25565208; 34 more
- tta (tetanic): tta<1> (heat sensitive) PMID:12106145
- tyl: tyl<1> (recessive); tyl<2> (recessive)
- Pc: Pc<1> (male) PMID:34660585; Pc<11> (male) PMID:34660585; Pc<unspecified> (dominant); 59 more
- glide: glide<1> (recessive)
- hpa: hpa<1>
- Miox: Miox<f01770> (adult stage, recessive) PMID:36835596
- msk: msk<5> (recessive, somatic clone) PMID:17110483
- Med (Medea): Med<1> (recessive) PMID:9502733; Med<11> (recessive) PMID:9502722; Med<adro> (somatic clone) PMID:15509768
- siren8: siren8<33AC17> (somatic clone) PMID:17717194; siren8<33U18> (somatic clone) PMID:17717194; siren8<33U17> (somatic clone) PMID:17717194
- Mpe: Mpe<1> (dominant)
- obt: obt<1>
- l(3)72De: l(3)72De<1A7> (first instar larval stage, recessive); l(3)72De<3A1> (first instar larval stage, recessive); l(3)72De<1A7> (recessive, second instar larval stage); 1 more
- tra: tra<F.K-IN> (adult stage, male, somatic clone - tissue specific) PMID:39138201; tra<KO.Cherry> (adult stage, female, recessive) PMID:39138201
- Sps1: Sps1<k11320> (recessive) PMID:9491068; Sps1<k11320> (recessive) PMID:9491069
- ash2: ash2<6> PMID:8555105; ash2<S112411> PMID:17466076
- srg: srg<1> (adult stage)
- cob: cob<DM7> (recessive) PMID:1634999; cob<NM2> (recessive) PMID:1634999
- Cul3: Cul3<06430> (recessive, somatic clone) PMID:15511641; Cul3<gft2> (recessive, somatic clone) PMID:15511641
- twf: twf<110> PMID:20410372; twf<EP3701> PMID:11724820
- stp: stp<1>
- E(f): E(f)<1> (recessive)
- E(zip)31-6: E(zip)31-6<31-6> (recessive) PMID:14668391
- ich: ich<05652> (recessive)
- swy: swy<1>
- Cyp301a1: Cyp301a1<f02301> (recessive) PMID:22574182
- dachs: dachs<GC2>; dachs<1>; dachs<GC2> PMID:16735478; 3 more
- nanos: nanos<GMR.PW> PMID:9660969
- cp (clipped): cp<I5> (recessive) PMID:10581285
- pop: pop<1> (recessive)
- Off: Off<1>
- mRpL4: mRpL4<k14608> (recessive, somatic clone) PMID:16849596
- RabX1: RabX1<Gal4-KO> (adult stage) PMID:33666175
- chif (chiffon): chif<1> (recessive) PMID:10477296; chif<PS55> (recessive) PMID:10477296; chif<4> (recessive) PMID:10477296
- jigr1: jigr1<2205> (adult stage) PMID:18085478
- tuh1: tuh1<h> (maternal effect, recessive, cold sensitive) PMID:9504921
- Tb: Tb<1> (dominant)
- Gli: Gli<AE2Δ45> PMID:12782681
- wts: wts<G4808> PMID:21278706; wts<P2> (adult stage) PMID:32737445; wts<x1> (recessive) PMID:16341207; 3 more
- l(4)102CDj: l(4)102CDj<2>; l(4)102CDj<1>
- 2F26: 2F26<unspecified> (somatic clone) PMID:12702686
- en: en<αTub84B.PZ> PMID:9799432; en<1> PMID:9023986; en<F4> PMID:7577678; 15 more
- 8D2: 8D2<8D2> (somatic clone) PMID:22095083
- dkl: dkl<1>
- Coq2: Coq2<JV259> (recessive, somatic clone) PMID:16849596; Coq2<JP768> (recessive, somatic clone) PMID:16849596
- mah: mah<1> (adult stage) PMID:27558665
- JV282: JV282<JV282> (recessive, somatic clone) PMID:16849596
- fln: fln<0> PMID:12750333
- Vha44 (Vacuolar H[+] ATPase 44kD subunit): Vha44<k05440> (somatic clone) PMID:32754202; Vha44<KG00915> (somatic clone) PMID:32754202; Vha44<KG00915> (adult stage, somatic clone) PMID:29742016
- scal: scal<1>
- l(2)57Aa: l(2)57Aa<32> (recessive) PMID:2249760
- aop: aop<unspecified> (somatic clone) PMID:21869817; aop<A141> (recessive) PMID:1505027; aop<pok-x8> (recessive) PMID:8575295; 24 more
- Drice (Death related ICE-like caspase): Drice<C1> PMID:26542461; Drice<L2> PMID:26542461; Drice<Δ2C8> (larval stage, conditional) PMID:40914987; 6 more
- elA: elA<1> PMID:12117809; elA<24> (recessive) PMID:9175495
- sml: sml<1>
- miniature-blistered: miniature-blistered<1>
- Fpps: Fpps<k03514> (recessive) PMID:10471706
- msi: msi<1> (recessive) PMID:11333984
- Cpes: Cpes<KO> (adult stage) PMID:30185559; Cpes<1> (adult stage) PMID:36713590
- tu(2)49k: tu(2)49k<1>
- M(2)39F: M(2)39F<1> (dominant) PMID:805750
- XG47: XG47<XG47> PMID:12702686
- Usp47: Usp47<Δ1> PMID:18160715
- cype (cyclope): cype<03771> (dominant) PMID:11514451; cype<03771> (semidominant); cype<03771> (somatic clone) PMID:11514451
- sfc: sfc<1> (recessive)
- tilO: tilO<1> (somatic clone); tilO<1> (somatic clone) PMID:8011334
- Bpt: Bpt<3> (dominant) PMID:1577196; Bpt<7> (dominant) PMID:1577196; Bpt<1> (dominant) PMID:1577196; 7 more
- vli: vli<1> (semidominant)
- sge: sge<1> (recessive)
- Fas2: Fas2<spinR5> (male) PMID:12702654; Fas2<rd1> (male) PMID:12702654; Fas2<e86> (male) PMID:12702654; 3 more
- M(3)99E: M(3)99E<1> (dominant) PMID:17246581
- twr: twr<1> (recessive, heat sensitive) PMID:17249042
- MAN1: MAN1<unspecified> PMID:24700158; MAN1<Δ81> PMID:18723885
- ha: ha<1> (recessive)
- Dyrk2: Dyrk2<k11509> (recessive) PMID:10471706
- twy: twy<NPΔ25> (larval stage, recessive) PMID:34357392; twy<m2> (larval stage, recessive) PMID:34357392; twy<NPΔ120> (larval stage, recessive) PMID:34357392; 1 more
- ty: ty<2>
- Irbp: Irbp<EX8> (recessive) PMID:17432935
- Src42A: Src42A<r43> (recessive) PMID:10634792; Src42A<KG02515> (dominant) PMID:16648592; Src42A<YF.hs.sev> (dominant) PMID:8682295
- unp: unp<1>
- ctt: ctt<1>
- CkIalpha: CkIα<8B12> (somatic clone) PMID:22095083
- dsb: dsb<ko> (larval stage) PMID:28821389
- rgn: rgn<00534> (recessive)
- TER94: TER94<k15502> (recessive, somatic clone) PMID:10564274
- Doa: Doa<HD> (dominant) PMID:2168335; Doa<7> (dominant) PMID:2168335; Doa<9> (dominant) PMID:2168335; 2 more
- spz: spz<4> (adult stage, conditional) PMID:34432851; spz<uc> (embryonic stage, maternal effect) PMID:37319131
- eyg: eyg<M3-12> PMID:18639538
- ds (dachsous): ds<1> (recessive) PMID:7601355; ds<33k> (recessive) PMID:9449678; ds<UAO71> (recessive) PMID:9449678; 9 more
- M(3)65F: M(3)65F<1> (dominant) PMID:805750
- su(comp)3R-1: su(comp)3R-1<3R-1> (recessive, somatic clone) PMID:17110495
- Myc: Myc<P0> PMID:10499795; Myc<GA102> PMID:10499795; Myc<dm-1> PMID:10499795; 8 more
- NimA: NimA<j-676>
- sra: sra<KO> (adult stage) PMID:26659252
- ddl: ddl<1>
- ArgRS-m: ArgRS-m<JR203> (recessive, somatic clone) PMID:16849596; ArgRS-m<JR70> (recessive, somatic clone) PMID:16849596; ArgRS-m<JR77> (recessive, somatic clone) PMID:16849596; 6 more
- msg: msg<1>
- defl: defl<unspecified> PMID:19326441
- M6: M6<EY07032> (recessive) PMID:22762289
- M(3)69E (Minute (3) 69E): M(3)69E<5> (dominant) PMID:805750; M(3)69E<2> (dominant); M(3)69E<3> (dominant); 2 more
- Yif1: Yif1<doc-1> (adult stage, recessive) PMID:34721959; Yif1<doc-1> (recessive) PMID:12586710
- shf (shifted): shf<ov>
- Spase12 (Spase 12-subunit): Spase12<EY10774> (somatic clone) PMID:23573290; Spase12<C24> (somatic clone) PMID:23573290
- Antp: Antp<14> (recessive, somatic clone) PMID:3098627; Antp<CB> (dominant) PMID:3119426; Antp<Ns> (dominant) PMID:18245850; 55 more
- podM: podM<1>
- l(3)ry119: l(3)ry119<1> (recessive)
- sdk: sdk<P1> (recessive) PMID:9310325
- brc: brc<1> (recessive)
- krz (kurtz): krz<d1> (somatic clone) PMID:21437272
- upd3: upd3<UE69> PMID:16277982; upd3<d232a> PMID:25245869; upd3<x21c> PMID:25245869; 1 more
- und: und<Δ18> (recessive) PMID:10354468; und<P> (recessive) PMID:10354468; und<Δ11> (recessive) PMID:10354468; 1 more
- btz: btz<1> PMID:11782316
- sch (slender chaetae): sch<1>
- ast: ast<1> (partially, recessive) PMID:17247151; ast<3> (recessive) PMID:17247151; ast<2> (recessive) PMID:17247151; 1 more
- tyb2 (tiny bristle 2): tyb2<1>
- Vps35: Vps35<MH20> (somatic clone) PMID:18193037
- un (uneven): un<K>; un<unspecified> (recessive) PMID:17247151
- RnrL: RnrL<A4B5> (adult stage, conditional) PMID:21926302
- Gug (Grunge): Gug<1757> (homeotic, recessive, somatic clone) PMID:15454535; Gug<35> (recessive, somatic clone) PMID:11874908; Gug<1757> (recessive, somatic clone) PMID:15454535; 4 more
- kis: kis<165A1> (recessive, somatic clone) PMID:21146514; kis<61C> (recessive, somatic clone) PMID:21146514; kis<1> (somatic clone) PMID:20194965; 9 more
- amx: amx<1> (recessive) PMID:13478080
- Arp2: Arp2<casa> (somatic clone - Minute background) PMID:22095083; Arp2<casa> (somatic clone) PMID:22095083
- Pu: Pu<rP42> (recessive) PMID:3934035; Pu<1> (dominant); Pu<rAA1> (recessive) PMID:3934035; 24 more
- macrofine: macrofine<1> (recessive)
- JV212: JV212<JV212> (recessive, somatic clone) PMID:16849596
- pod-foot: pod-foot<1> (recessive); pod-foot<1> (recessive) PMID:10648235
- dsx: dsx<28> (dominant); dsx<46> (dominant); dsx<F.Hsp83> (male) PMID:10430590; 7 more
- taw: taw<1> (recessive)
- meg: meg<1> (recessive)
- spn-A: spn-A<3> PMID:25231760
- HtrA2: HtrA2<GMR.PK> (heat sensitive) PMID:18259196; HtrA2<ΔPDZ.GMR> PMID:18259196
- eIF4EHP: eIF4EHP<Δ> (larval stage, recessive) PMID:26721418
- Scr: Scr<W> (dominant) PMID:12072469; Scr<W> (dominant) PMID:6418389; Scr<Dfd13> (dominant) PMID:12072469; 53 more
- Mkp3: Mkp3<P3> (adult stage) PMID:14701731; Mkp3<P1> (adult stage, somatic clone) PMID:14701731
- cmet (CENP-meta): cmet<A3G1> (adult stage, heat sensitive) PMID:21926302; cmet<A3G1> (adult stage) PMID:21926302; cmet<A1C5> (adult stage) PMID:21926302; 3 more
- M(2)38k: M(2)38k<1>
- sprd: sprd<05284> (recessive)
- Catsup: Catsup<47> (recessive, somatic clone) PMID:23785054; Catsup<48> (recessive, somatic clone) PMID:23785054
- magu (magu): magu<2> (recessive) PMID:20453847
- alan: alan<45j>
- Art1: Art1<50>; Art1<KG09631>
- Cp110: Cp110<Δ> PMID:32589908
- Adv: Adv<1> (dominant)
- oml: oml<ts> (heat sensitive); oml<1>
- ph-d: ph-d<5PS> PMID:9463384; ph-d<2> (recessive) PMID:3920476; ph-d<1> (recessive) PMID:3920476; 3 more
- spn-B: spn-B<BU> PMID:25231760
- l(1)9BDa: l(1)9BDa<4-63>
- mor: mor<unspecified> (somatic clone) PMID:9256357; mor<2> (somatic clone) PMID:9256357; mor<4> (somatic clone) PMID:9256357; 6 more
- if: if<26> (dominant) PMID:9539430; if<L326> (dominant) PMID:9539430; if<3> (recessive, cold sensitive) PMID:8482419; 20 more
- sesB: sesB<G0386> (recessive, somatic clone) PMID:14668379
- ovo: ovo<D1rv22> (cold sensitive) PMID:2116356; ovo<D1rv22> (cold sensitive) PMID:1349870; ovo<svb-R9> (recessive, somatic clone) PMID:12915226; 5 more
- RapGAP1: RapGAP1<GMR.PC> PMID:9356476
- svr (silver): svr<1> PMID:16556608; svr<poi> PMID:16556608; svr<poi-dish> (recessive)
- Pi3K92E: Pi3K92E<5W3> (somatic clone) PMID:12908874; Pi3K92E<2H1> (adult stage, recessive) PMID:21464442; Pi3K92E<5W3> (adult stage, recessive) PMID:21464442
- bwl: bwl<1>
- msl-3: msl-3<083> (male limited, somatic clone) PMID:16547465
- b: Adc<unspecified>; Adc<unspecified> (recessive) PMID:814038
- tdd: tdd<1> (recessive)
- kn: kn<KN4> (cell non-autonomous, recessive, somatic clone) PMID:10654600; kn<KN1> (somatic clone) PMID:9383063; kn<KN2> (somatic clone) PMID:9383063; 10 more
- l(3)68Ac: l(3)68Ac<3> (recessive) PMID:3082712
- Pa: Pa<1> (dominant)
- ob: ob<1>
- dwu: dwu<1>
- tetra (tetraltera): tetra<1> (cold sensitive)
- plo: plo<1> (recessive)
- spen: spen<poc231> (somatic clone) PMID:15596016; spen<poc361> (somatic clone) PMID:15596016; spen<XFM911> (somatic clone) PMID:16547102
- Prosbeta6: Prosβ6<1> (dominant, heat sensitive) PMID:15238521; Prosβ6<1.tSa> (dominant, heat sensitive) PMID:8415617
- pn: pn<tr38> PMID:814448; pn<FG>; pn<tr24> PMID:814448; 63 more
- rhea: rhea<1> (somatic clone); rhea<1> (somatic clone) PMID:9136017; rhea<C86> (recessive, somatic clone) PMID:25754646; 40 more

Identifier: FBcv:0000354
Parent terms: is a phenotype
Child terms with annotated genes: abnormal eye color (153); abnormal body color (100); abnormal body size (283)
